GO term: monoacylglycerol lipase activity
Species: Danio rerio
Database: Gene Ontology annotations
Description: Catalysis of the reaction: a monoacylglycerol + H2O = a fatty acid + glycerol + H+.
Identifier: GO:0047372
Parent terms: is a lipase activity; is a carboxylic ester hydrolase activity
Aspect: molecular function
Evidence codes: IBA biological aspect of ancestor; IEA electronic annotation; ISS sequence or structural similarity

Genes annotated directly (8):
- abhd6b (abhydrolase domain containing 6, acylglycerol lipase b): enables, IEA; IBA
- abhd15b: enables, IBA
- abhd2a (abhydrolase domain containing 2, acylglycerol lipase a): enables, IEA; ISS; IBA
- lipeb (lipase E, hormone sensitive type b): enables, IEA
- abhd6a (abhydrolase domain containing 6, acylglycerol lipase a): enables, IEA; IBA
- lipea (lipase E, hormone sensitive type a): enables, IEA
- abhd2b (abhydrolase domain containing 2, acylglycerol lipase b): enables, IEA; ISS; IBA
- abhd12 (abhydrolase domain containing 12, lysophospholipase): enables, IEA; ISS
